Organism: Homo sapiens
Source: Enrichr library GWAS Catalog 2025
Set type: genes mapped to variants associated with a trait
Resource: https://www.ebi.ac.uk/gwas

Genes (814):
AAGAB, ABCA1, ABCA4, ABCB5, ABCB9, ABCE1, ABHD15, ABHD5, ABRACL, ABT1, ABTB2, ACAD10, ACSS2, ACTR1A, ACTR3, ACVR1, ACVR1C, ADAMTS10, ADAMTS8, ADAMTS9, ADAMTSL3, ADCY5, ADORA1, ADPGK, AFF3,
AFG2A, AHNAK, AIF1, AKR1C1, AKR1C2, AKR1E2, ALDH2, ALG1L2, ALG9, ALKBH5, ANAPC10, ANKRD55, ANO1, ANO10, ANO3, ANXA5, AP3D1, APOC1, APOE, AQP1, ARHGAP27, ARHGEF15, ARID5B, ARL3, ARMC12,
ARMC2, ARMC8, ARMH4, ARPP21, AS3MT, ASH1L, ASPSCR1, ASRGL1, ASTN2, ASZ1, ATAD2B, ATF7, ATG7, ATP1B4, ATP5MC2, ATP6V0A1, ATP6V0A2, ATPAF2, AVL9, B3GAT3, B3GNT4, B4GALT7, BAD, BAG6, BAZ1B,
BBS4, BBX, BCAP29, BCKDHB, BCL2, BCL2L11, BCL7A, BCL7B, BHLHE41, BICC1, BICD2, BLK, BLTP3A, BMAL1, BMAL2, BMP1, BORCS7, BPNT1, BRAP, BSCL2, BSN, BTN2A1, BTNL2, C1QTNF3, C2,
CABLES1, CALCOCO1, CALCRL, CAND2, CAPN11, CAPZA2, CARMIL1, CASTOR1, CATSPER4, CATSPERB, CAVIN1, CBLL1, CBX3, CCDC12, CCDC62, CCDC88B, CCDC88C, CCDC92, CCHCR1, CCND1, CCNT2, CDH10, CDIP1, CDKN2A, CDON,
CEBPA, CEBPG, CENPP, CENPW, CEP250, CFAP251, CFH, CFL1, CFTR, CLDN20, CLEC16A, CLIC6, CLIP1, CLOCK, CMIP, CMSS1, CNBP, CNNM2, CNTLN, CNTN2, CNTNAP1, COBLL1, COG5, COL11A1, COL15A1,
COL4A1, COL4A2, COL5A1, COL6A2, COMMD9, COPG1, CORO7, CORO7-PAM16, COX7A2L, CPA1, CPEB4, CPNE1, CRADD, CRHR1, CRIP3, CRPPA, CSKMT, CST6, CTTNBP2, CUEDC2, CUL9, CYBRD1, CYP17A1, CYP19A1, CYP21A2,
CYTL1, DAB2IP, DBN1, DCAF12L2, DCST2, DDR1, DDX41, DDX55, DEFB135, DEFB136, DGKQ, DGLUCY, DHX16, DIABLO, DIXDC1, DLAT, DLD, DLG1, DLK2, DMXL1, DNAH1, DNAH10, DNAJA3, DNM3, DNMT1,
DNMT3A, DOK3, DOT1L, DPYD, DRC3, DSTYK, DTNB, DTWD2, DTX1, DUS4L, DYM, E2F2, E2F3, EBF2, ECHDC1, ECM2, EDEM2, EEF1G, EFCAB12, EFR3B, EGF, EHBP1L1, EHMT2, EIF2B1, EIF6,
ELMO1, ELOVL3, ELOVL4, EMILIN2, EML3, EPHB1, EPRS1, ERC1, ERGIC3, ERI1, ESR1, EYA1, EYA2, EYA4, F12, F13A1, FAM13A, FAM167A, FAM170A, FAM193B, FANCD2, FANCL, FBXL15, FDFT1, FFAR4,
FGF1, FGF2, FGFR4, FILIP1L, FKBP4, FKBP5, FLRT1, FNDC3B, FOXP1, FUBP1, GAK, GALR1, GANAB, GATA4, GBF1, GDF5, GGT5, GGT7, GID4, GLIS2, GLS, GLT8D1, GNG2, GNG3, GORAB,
GPR137, GPR22, GPR68, GPRIN3, GPSM3, GRB14, GRIN2B, GRK6, GRM4, GSE1, GSS, GTF2H3, GTPBP2, GYPA, H1-10, H1-4, H1-8, H2BC15, H2BC5, H3C11, HAUS8, HCAR1, HCAR3, HCN4, HDAC7,
HDGFL2, HECA, HERC1, HERC3, HERC5, HERC6, HHIP, HINT3, HIP1R, HK3, HLA-A, HLA-B, HLA-C, HLA-DMB, HLA-DOB, HLA-DQA1, HLA-DQA2, HLA-DQB1, HLA-DQB2, HLA-DRA, HLA-DRB1, HLA-G, HMCES, HMGN4, HMGXB4,
HNRNPA2B1, HORMAD1, HOXA10, HOXA11, HOXA3, HOXA6, HOXA9, HOXC10, HOXC11, HOXC12, HOXC13, HOXC4, HOXC5, HOXC6, HOXC8, HOXC9, HSCB, HSD17B4, HSP90AB1, HSPA1A, HSPA4, IDE, IFFO1, IFT122, IGF1,
IGF2BP2, IL31, ILRUN, INCENP, INSR, INTS5, IQCN, IQSEC1, IRX1, ISOC1, ISY1, ISY1-RAB43, ITGB8, ITIH3, ITIH4, ITPR2, JAZF1, JMJD7, JMJD7-PLA2G4B, KANSL1, KAT5, KCNJ15, KCNJ16, KCNJ2, KCNN3,
KCNQ1, KDM2A, KIAA0319, KIAA0408, KIAA0586, KIF5B, KIFAP3, KLF13, KLF14, KNL1, KNTC1, L3MBTL3, LAMA4, LAMB1, LAMB4, LEMD3, LEPR, LHCGR, LITAF, LKAAEAR1, LLGL1, LMAN2, LPA, LRFN2, LRRC43,
LRRC73, LRRN4CL, LTA, LTO1, LUZP2, LY75, LY75-CD302, LY86, LYPLAL1, MACC1, MACROD1, MAD2L1BP, MAFB, MAP3K1, MAP3K12, MAPK4, MAPKBP1, MAPT, MARCHF1, MAST3, MBD4, MEF2D, MEIS1, MET, MFAP2,
MFHAS1, MFSD2B, MICA, MICB, MIER2, MIER3, MKRN2, MKRN2OS, MLX, MLXIP, MLXIPL, MMP16, MMP24, MMP24OS, MNS1, MON2, MPHOSPH9, MPV17L2, MRAS, MRPL4, MRPS18A, MSC, MSI1, MSR1, MSRA,
MTA2, MTCL3, MTMR9, MTRFR, MUC22, MXD3, MYADML2, MYEOV, MYH7B, MYO15A, MYO3B, MYO9B, MYT1, NAP1L5, NAT14, NCOA1, NCOA6, NCOA7, NCOR2, NCR3, NEIL2, NEK4, NELFE, NFE2L3, NFKB2,
NFKBIL1, NID2, NISCH, NLGN1, NME9, NMU, NOSIP, NOTCH4, NPFF, NPR3, NPTN, NRCAM, NRP1, NSD1, NSG2, NSMCE2, NT5C2, NT5DC2, NTMT2, NUDT3, NUP205, NXF1, OCSTAMP, OGFOD2, OPRL1,
OPTC, OR5V1, OVOL1, PACSIN1, PALM2AKAP2, PAM16, PARPBP, PBRM1, PBX1, PCBP2, PCGF3, PDE3B, PDE4C, PDE5A, PDLIM7, PEMT, PEPD, PFN3, PHC1, PHGR1, PHTF2, PIGC, PIGU, PIGY, PINX1,
PITPNC1, PITPNM2, PITX3, PLA2G4B, PLA2R1, PLCG1, PLXND1, PNPLA2, PNPLA8, POLH, POLR1C, POLR2A, POLR2G, POU5F1, PPARG, PPIP5K2, PPP1R3B, PPP2R5A, PPP4R3A, PRAG1, PRDM11, PRELID1, PRICKLE2, PRKAR2A, PRKCD,
PROCR, PRR5L, PRR7, PRRC2A, PRRT1, PRRX1, PRSS55, PRUNE1, PRUNE2, PSD, PSMA1, PSMD12, PSORS1C1, PSORS1C2, PTEN, PTH1R, PTPN11, PTPN12, PYURF, QRICH2, RAB24, RAB43, RAF1, RAI1, RAMP2,
RANGAP1, RAPGEF3, RAPSN, RASD1, RASSF8, RBL2, RBPJ, REC114, RFLNA, RFT1, RFX4, RGS14, RGS17, RHO, RIC8B, RILPL1, RILPL2, RNF146, RNF157, ROM1, RP1L1, RPAP1, RPL32, RPS10-NUDT3, RPS6KA5,
RRAS2, RREB1, RSBN1L, RSPH9, RSPO3, RSPRY1, RSRC2, RTKN2, S1PR2, SACK1C, SBF2, SBNO1, SCARB1, SCGB1A1, SCGB1D1, SCGB1D2, SCGB1D4, SCGB2A1, SCGB2A2, SEMA3C, SEMA3D, SENP7, SETBP1, SETD9, SFMBT1,
SFXN2, SH3PXD2B, SHBG, SHC1, SHISA6, SHLD1, SHMT1, SIK2, SIPA1, SKIC2, SLC13A3, SLC17A2, SLC22A11, SLC22A2, SLC22A3, SLC22A7, SLC26A1, SLC26A3, SLC26A4, SLC28A1, SLC29A1, SLC2A10, SLC30A10, SLC34A1, SLC35B2,
SLC35F5, SLC38A11, SLC38A9, SLC39A8, SLC3A2, SLC44A4, SLC66A3, SLC9A5, SMAD3, SMARCC1, SMG6, SMIM20, SMUG1, SNAP47, SNRNP35, SNX10, SNX32, SOX5, SOX7, SP7, SP8, SPAG4, SPON1, SPSB1, SPTBN5,
SRD5A3, SREBF1, SRXN1, SSPN, ST7, STAB1, STAT5A, STAT5B, STC2, STIMATE, STIMATE-MUSTN1, STIP1, STON1-GTF2A1L, STX5, STX7, SUFU, SYN2, TAF6L, TAOK1, TARBP2, TBX15, TBX18, TCEA2, TCEA3, TCF15,
TCF7L2, TCTN2, TENT5A, TET2, TEX9, TFAP4, TFB1M, TFPI, THADA, TIGD2, TIMP4, TJAP1, TKT, TLK2, TLL1, TLR9, TM6SF2, TMCC1, TMED2, TMED9, TMEM100, TMEM165, TMEM175, TMEM179B, TMEM223,
TMEM40, TMEM63B, TNF, TNFAIP8, TNKS, TNNC1, TNRC6A, TNXB, TOM1L2, TOMM40, TOP1, TP53INP2, TP53RK, TRH, TRIB1, TRIM13, TRIM41, TRIM8, TRMT11, TRPA1, TRPC4AP, TSBP1, TSC22D2, TSEN2, TSHZ2,
TSNAXIP1, TSPAN9, TTC7B, TTC9C, TTLL4, TUBB, TUT1, TWIST2, TXLNB, UBXN1, UIMC1, UNC5A, UQCC1, UQCC3, UQCC5, UQCRC1, UROC1, USP24, USP3, USP53, VARS1, VASN, VEGFA, VEGFB, VPS37B,
WARS2, WBP1L, WDR74, WDR82, WNT2, WNT3, WNT4, WSCD2, WT1, XKR6, XPO5, YIPF3, ZBTB12, ZBTB3, ZBTB7B, ZC3H11B, ZC3H7B, ZCCHC8, ZEB1, ZFAT, ZFP36L1, ZFP36L2, ZHX3, ZMIZ1, ZMYND8,
ZNF318, ZNF334, ZNF346, ZNF420, ZNF423, ZNF521, ZNF568, ZNF585A, ZNF664, ZNHIT6, ZNRF3, ZSCAN9, ZSWIM2, ZZZ3

Gene set: WAIST-TO-HIP RATIO ADJUSTED FOR BMI
